Hnf4a (hepatic nuclear factor 4, alpha) (part 4 of 5)
Mus musculus, UniBind robust binding sites

Method: ChIP-seq peaks with a well-placed motif match, within 1000 bases of a transcription start site; from most of the collection's experiments

Genes with a site, most supported first, continued:
Gm48344, Dek, ENSMUSG00000114681, Zfp169, ENSMUSG00000053181, ENSMUSG00000097375, Gm37238, Omd, Gm48052, Nfil3, Zfp346, Nsd1, Lect2, Tgfbi, Qng1, Gas1, Gm48488, Gm48500, ENSMUSG00000102282, Uqcrb, Ramacl, Ptdss1, Mterf3, Rsl1, Zfp595,
Zfp729a, ENSMUSG00000114923, Gm35514, Med10, Gm36529, ENSMUSG00000114038, Tppp, Gm15912, Zfp72, Adgrv1, ENSMUSG00000089940, Tmem167, Xrcc4, Mtx3, Homer1, Jmy, Scamp1, ENSMUSG00000084423, Pde8b, Gm22661, Aggf1, Gm48730, Iqgap2, Poc5, Gfm2,
Nsa2, Naip5, Naip6, Marveld2, Pik3r1, Gm47851, Adamts6, Cwc27, Srek1ip1, Pde4d, Gm15324, Gm15322, Slc38a9, Ccno, Arl15, ENSMUSG00000093072, Itga2, Gm10734, Gm47914, Mrps30, ENSMUSG00000097411, Flnb, Kctd6, Slc4a7, Rarb,
Gm48162, ENSMUSG00000114937, Zswim8, Samd8, Lrmda, Zmiz1, Gm47920, Gm47921, Itih4, Uqcc5, Tnnc1, Sema3g, Capn7, Npy4r, Gm17110, Gm49024, Prxl2a, Mat1a, Fermt2, 4930527F14Rik, Gm41144, Gm49123, Gm15222, Gm10371, Gm49132,
Dlgap5, Ktn1, Naa30, Gm49342, Pnp, Vmn2r-ps110, Sall2, Gm43551, Trav3-3, Haus4, Psmb5, 1700123O20Rik, Rnf31, Psme2, Ipo4, 2410022M11Rik, Gjb2, Xpo4, Dleu2, Fam124a, Fdft1, ENSMUSG00000090374, Extl3, Zfp395, Adra1a,
ENSMUSG00000057913, Ppp2r2a, ENSMUSG00000093744, ENSMUSG00000080432, Mir6950, ENSMUSG00000106195, Hr, Gm16549, Lpar6, Lrch1, Rubcnl, Cog3, Tpt1, Gm4285, Gtf2f2, Tsc22d1, Wbp4, Bora, Mzt1, Gm49218, Uchl3, Ndfip2, Spry2, Gpc6, Gpr180,
Gm33299, Slc15a1, Tmtc4, ENSMUSG00000077737, Gm10250, Rai14, 4930556M19Rik, Adamts12, Mir7212, Cct5, Atpsckmt, Cox6c, Gm49224, Ankrd46, Gm49263, Ncald, ENSMUSG00000097232, Gm18092, Sybu, Dscc1, ENSMUSG00000095792, Sack1a, Ntaq1, ENSMUSG00000116498, Gm37947,
Ago2, 4933427E11Rik, Ly6c2, ENSMUSG00000099034, Pycr3, ENSMUSG00000115332, Eppk1, Smpd5, Hsf1, Bop1, Tonsl, Kifc2, Zfp7, Gm49527, Rpl8, Zfp647, Gm36245, Cdc42ep1, Polr2f, 1700088E04Rik, Pick1, Gm49486, Tmem184b, Ddx17, Rps19bp1,
Mir6957, Adsl, Gm49406, Naga, ENSMUSG00000098901, ENSMUSG00000116219, Arfgap3, Pacsin2, Parvb, Nup50, Gm49539, Ppara, Gramd4, ENSMUSG00000086424, ENSMUSG00000095169, Rapgef3os1, Tmem106c, H1f7, Ccnt1, ENSMUSG00000091050, Tuba1a, Gm49450, Prpf40b, Gm20564, I730030J21Rik,
Igfbp6, Csad, Zfp740, Aaas, Gm36246, Gm24128, Vasn, Nagpa, Eef2kmt, Gm49432, Mir484, Gm7748, Top3b, Mapk1, Ypel1, Crkl, 1300002E11Rik, Eif4a2, Rtp4, Opa1, Tmem44, Meltf, Lrch3, Hacd2, Adcy5,
Parp14, Gm23080, Iqcb1, Gsk3b, Popdc2, Gm9968, Mir5118, Cep97, Trmt10c, Col8a1, Cpox, Gm26153, Ltn1, Mis18a, Tmem50b, Runx1, Igsf5, Gm49948, Scaf8, Gm21926, Gm41517, Arid1b, Dynlt1a, Ezr, Slc22a3,
Slc22a2, Mrpl18, Tcp1, Afdn, Dll1, Prdm9, Zfp229, Zfp944, Zfp758, Zfp13, Tbc1d24, Abca3, Zfp598, Ndufb10, Hs3st6, Igfals, Spsb3, Nubp2, Mapk8ip3, Jpt2, Tpsab1, Chtf18, Rpusd1, Rhbdl1, Prr35,
D630044L22Rik, Axin1, Atp6v0e, ENSMUSG00000098586, Phf1, Bak1, ENSMUSG00000087387, Gm49804, ENSMUSG00000086485, ENSMUSG00000117171, Gm49839, Trp53cor1, Btbd9, Gm50240, Slc37a1, Gm38099, ENSMUSG00000093323, Akap8l, Wiz, Cyp4f17, Zfp763, Hnrnpm, Marchf2, AA388235, Slc39a7,
Rxrb, Gm20427, Btnl4, Btnl6, Btnl7-ps, Pbx2, Ager, Agpat1, Gm20461, Ly6g6c, Csnk2b, Gpank1, Gm23442, Tcf19, ENSMUSG00000098716, ENSMUSG00000092366, ENSMUSG00000092457, Rpp21, Polr1has, Polr1h, Runx2, Hsp90ab1, Abcc10, Ppp2r5d, Gnmt,
Rpl7l1, Ubr2, Cimip3, Gm15556, Nfya, Oard1, Sult1c2, ENSMUSG00000106418, Uhrf1, Gtf2f1, ENSMUSG00000109739, Slc25a23, Fbxl17, Pja2, Snord53, Gm25406, Fam98a, Srsf7, Ttc39d, ENSMUSG00000117375, ENSMUSG00000117393, Lrpprc, Ppm1b, 1110020A21Rik, Prkce,
Svil, Mir1893, Gm28529, Colec12, Thoc1, Greb1l, Mib1, Gata6os, Gm50063, ENSMUSG00000117627, Ttr, Gm16090, Trappc8, Garem1, Slc39a6, Elp2, Tpgs2, AW554918, Polr2d, Nrep, Gm10549, Epb41l4aos, Gm23639, Fam53c, ENSMUSG00000100320,
Nrg2, Igip, Pcdhac2, Hdac3, Rell2, Ndfip1, ENSMUSG00000118257, Yipf5, A930012L18Rik, ENSMUSG00000046487, Gm22791, Dtwd2, Gm16283, ENSMUSG00000086600, Gm50366, Marchf3, Prrc1, ENSMUSG00000086607, Chsy3, Iigp1c, Iigp1, Mir6983, Arhgef37, Htr4, St8sia3os,
Gm50338, Atp8b1, Zfp532, Gm9926, Chmp1b, Gm50169, Mims1, Mc5r, 4930503L19Rik, Stard6, Acaa2, ENSMUSG00000088689, Gm23119, Hsbp1l1, Atp9b, ENSMUSG00000117870, Zfp236, Gm10524, Gm50350, Gm17266, Tesmin, ENSMUSG00000082848, Aldh3b3, Pitpnm1, Cabp4,
Gpr152, Ssh3, Grk2, Kdm2a, Gm37206, Slc29a2, B4gat1, Gm50388, Rab1b, Cst6, Rela, ENSMUSG00000043488, ENSMUSG00000098986, ENSMUSG00000084742, Ehd1, Gm14963, Gm50198, Gm14968, Mir6990, Vegfb, Stip1, Macrod1, Rtn3, ENSMUSG00000118280, Gm24453,
Gm24452, ENSMUSG00000118261, Hnrnpul2, Ttc9c, Syt7, Vps37c, Psat1, Cep78, C130060C02Rik, Carnmt1, Zfand5, Cemip2, Ptar1, Pabir1, Dmrt2, 2610016A17Rik, Plpp6, Spata6l, Plgrkt, Cd274, Gldc, Atad1, Stambpl1, Ifit2, Gm50116,
Rbp4, Tbc1d12, Hells, Cyp2c53-ps, Cyp2c72-ps, Tm9sf3, Avpi1, Loxl4, Cyp2c23, Erlin1, Cwf19l1, Scd4, Kazald1, ENSMUSG00000100417, Fbxw4, Gm50196, Mir146b, Wbp1l, Cyp17a1, Slk, AA387883, 1700054A03Rik, Gm30381, Smc3, Gm16298,
Vwa2, Pnliprp1, Gm50440, Frmd4a, ENSMUSG00000086430, Gm37851, Fbh1, Pter, Arl5b, Nsun6, Mllt10, Dnajc1, Msrb2, Gm13375, Abi1, Il1rn, Gm38383, Mrpl41, ENSMUSG00000065798, Nsmf, ENSMUSG00000092845, Ndor1, Man1b1, Traf2, Tmem141,
Bmyc, Lcn11, Nacc2, Dnlz, Card9, Gm13563, Snora17, Brd3os, Gm13421, Mrps2, Gm13393, ENSMUSG00000098794, Prrx2, Ass1, Pomt1, ENSMUSG00000086216, Cdk9, Mir2861, Mir3960, Snora65, Slc2a8, Angptl2, Gm43128, Mrrf, Rbm18,
ENSMUSG00000081496, Golga1, Rnd3, Arl5a, A430018G15Rik, Gpd2, Gm13546, Acvr1, Ssb, Hat1, Itga6, Rps13-ps8, ENSMUSG00000087176, Atf2, Hoxd3, Tfpi, Med19, Tmx2, Gm28635, Ypel4, Ptprj, Mdk, Dgkz, Mapk8ip1, D930015M05Rik,
Slc35c1, Api5, Commd9, Cd44, Gm13996, Cd59b, Cd59a, Eif3m, Wt1, Wt1os, Mpped2, Lin7c, Lpcat4, ENSMUSG00000087106, Fam98b, Bub1b, Vps18, Dll4, Sptbn5, Snap23, Ckmt1, Serf2, Eif3j1, ENSMUSG00000104603, Duoxa1,
Cep152, Secisbp2l, Gabpb1, Ciao1, Tmem127, Mtln, Fbln7, Slc20a1, Gm56350, Sirpa, Tgm3, ENSMUSG00000077004, Spef1, Cdc25b, Gm14104, Jag1, Macrod2, Snrpb2, Gm26165, Gm11688, Zfp133-ps, Smim26, Zfp120, Apmap, Psmf1,
Fam110a, Csnk2a1, H13, Nol4l, E2f1, Eif2s2, Cep250, Spag4, Cpne1, Rbm12, Gm28036, Gm14225, Tgif2, 5730471H19Rik, ENSMUSG00000074629, Rab5if, Blcap, Tgm2, Gm11451, Serinc3, Cd40, Cse1l, Ddx27, Znfx1, Zfas1,
Gm25878, ENSMUSG00000098430, ENSMUSG00000083661, Slc9a8, Cebpb, Gm14321, ENSMUSG00000085411, Gm14261, Tshz2, Tfap2c, Rab22a, Ppp4r1l-ps, Npepl1, Zfp972, Cdh26, Lsm14b, Psma7, Ss18l1, Ogfr, Srms, Fndc11, Prpf6, Rgs19, ENSMUSG00000103881, ENSMUSG00000104092,
Ca1, Mtfr1, Dnajc5b, Gm43672, Tnik, Lrrc31, Gm2979, Pik3ca, Actl6a, Gm37459, ENSMUSG00000077559, Fxr1, Gm43077, Zfp267, Gm43255, 1700017G19Rik, Intu, Plk4, Abhd18, Larp1b, Gm22043, Ndufc1, Rab33b, Gm38160, Gm37261,
Tgif1-ps, Gmps, Ssr3, ENSMUSG00000048916, ENSMUSG00000103513, Gfm1, ENSMUSG00000103718, Ift80, Smc4, Kpna4, Arl14, Gask1b, ENSMUSG00000102191, Ctso, Fgb, Gm7115, Cd1d1, Mrpl24, Mettl25b, Isg20l2, ENSMUSG00000096792, Mir1905, Arhgef2, Mir92b, Slc50a1,
Gm22642, Adar, Gm55835, Tpm3, Jtb, Slc39a1, Ints3, Gm22577, C2cd4d, Tdrkh, ENSMUSG00000097515, Gm42463, Cgn, Golph3l, Gm42671, Gm15444, ENSMUSG00000064796, Terc, ENSMUSG00000087610, 4930442L01Rik, Bcl9, Zfp697, ENSMUSG00000081919, Tent5c, Hipk1,
Gm43260, Ppm1j, Lrif1, Csf1, Gm12489, Gstm7, ENSMUSG00000089664, Gm12499, Gnai3, ENSMUSG00000105961, Gm12525, ENSMUSG00000088185, Gm43435, Taf13, S1pr1, Gm9889, Vcam1, Gm43109, Palmd, 4930455H04Rik, 1700061I17Rik, Plppr4, Gm9361, Prss12, ENSMUSG00000105784,
Egf, Aimp1, Tbck, Npnt, Ints12, Gstcd, Tet2, Cxxc4, Bdh2, ENSMUSG00000105327, Lamtor3, Gm43689, Adh5, Gbp7, Gm43445, Selenof, ENSMUSG00000074196, Ddah1, Rpf1, Ptgfr, Usp33, ENSMUSG00000083186, Bpnt2, ENSMUSG00000092724, ENSMUSG00000085558,
Plekhf2, Gm11827, Ccne2, Cibar1, Decr1, Nbn, Gm11874, ENSMUSG00000092795, Ccnc, Gm24607, Map3k7, ENSMUSG00000083565, Gm11943, 4933421O10Rik, Gabrr2, Platr9, Aco1, Dnaja1, Mir207, B4galt1, Nol6, Kif24, Nudt2, Galt, Ccl27a,
Atosb, Ca9, ENSMUSG00000087142, 1700055D18Rik, Exosc3, Aldh1b1, Trmo, Anp32b, Gm22247, Gm12423, Alg2, Sec61b, Abca1, Lexis1, Gng10, Mup7, ENSMUSG00000073840, Mup-ps5, Mup16, Mup-ps19, Mup-ps20, Alad, Tmem268, Tnfsf15, Gm11225,
Cdk5rap2, C630043F03Rik, Zdhhc21, Ttc39b, Cntln, Rraga, Acer2, ENSMUSG00000073809, Gm13286, ENSMUSG00000086074, Mtap, Ror1, Mier1, Dnai4, Prkaa2, Gm12731, ENSMUSG00000086172, Ttc4, Zyg11a, Orc1, Prpf38a, Faf1, Agbl4, Cyp4a14, ENSMUSG00000028700,
Ipp, ENSMUSG00000086417, Urod, Dynlt4, Btbd19, Ccdc24, Kdm4a, Zfp691, Ctps1, Cap1, Macf1, Ndufs5, Yrdc, 1110065P20Rik, Psmb2, AU040320, Ncdn, Zmym1, Zmym6, Smim12, Zbtb8a, Kpna6, E330017L17Rik, Fabp3, ENSMUSG00000073752,
Epb41, ENSMUSG00000070717, ENSMUSG00000080597, Gmeb1, Taf12, Slc9a1, Mir5122, Tent5b, Stmn1, ENSMUSG00000092812, Man1c1, Syf2, Srrm1, Nipal3, Tcea3, Cdc42, Hspg2, Usp48, Rap1gap, Rap1gapos, Rnf186, Ubr4, Gm13031, Sdhb, Necap2,
Spata21, Szrd1, Arhgef19, Fblim1, Gm37624, Tnfrsf1b, Clcn6, Mir7022, Mtor, Pgd, Eno1, Tnfrsf9, Vamp3, Dnajc11, Plekhg5, Dffb, Cep104, Smim1, Pank4, Tmem52, Ankrd65, Sdf4, B3galt6, Plekhn1, Noc2l,
Gm42435, Gatad1, Wdr46-ps, Fgl2, Napepld, Tomm7, ENSMUSG00000086769, Tmub1, ENSMUSG00000105858, ENSMUSG00000067719, Gm42765, Slc35f6, Mir5625, Tmem214, Gm43808, Agbl5, Ppm1g, Gm43852, Gm43695, Gm42965, Sh3bp2, Grpel1, 2210406O10Rik, Jakmip1, Hs3st1,
Rab28, Gm16015, Gm42983, Gm42461, Pi4k2b, 5033403H07Rik, Gm42484, Gm43311, Atp8a1, Gm5108, Gm42571, Usp46, Rasl11b, Gm15981, Pdgfra, Gm42800, Srd5a3, Clock, Aasdh, Srp72, Ythdc1, Ugt2b35, Gm21049, Cox18, Afp,
Cxcl3, Thap6, Rchy1, Art3, Nup54, Scarb2, Stbd1, Prkg2, ENSMUSG00000089627, Tmem150c, ENSMUSG00000106492, 1700016H13Rik, Pkd2, Tgfbr3, Gm43592, Slc49a3, Gm35315, Fbrsl1, Gm42596, Mn1, Kctd10, Ube3b, Ankrd13a, 4930515G01Rik, Rnf10,
Cox6a1, ENSMUSG00000107288, ENSMUSG00000081282, Hspb8, Gm3786, Fbxw8, Naa25, Tmem116, Erp29, Mapkapk5, Sh2b3, Cux2, Vps29, Rad9b, Tmem120b, 4932422M17Rik, Pitpnm2os2, Cdk2ap1, Atp6v0a2, Gm10382, Adgrd1, Sfswap, Nipsnap2, Vkorc1l1, Tpst1,
Kctd7, Rabgef1, Caln1, Gm42441, Gm28616, Gm15627, Gm42882, Rfc2, Abhd11, Vps37d, ENSMUSG00000094372, Por, Tmem120a, Dtx2, Prkrip1, Ap1s1, Ppp1r35, Zfp113, Mblac1, ENSMUSG00000089783, Gm43645, Zfp68, Gm42815, A430033K04Rik, Snx8,
Ttyh3, Gna12, Tnrc18, Rnf216, Zfp12, ENSMUSG00000097287, Eif2ak1, Aimp2, ENSMUSG00000079109, Ccz1, Trrap, Pdap1, Bud31, Atp5mf, Cyp3a16, Cyp3a44, Rnf6, Rasl11a, Katnal1, N4bp2l1, Pds5b, Tfpi2, Pon3, Asb4, Gm27018,
ENSMUSG00000097669, Coxfa4, Tmem106b, Samtor, Ing3, Wasl, Arf5, Snd1, Hilpda, Smkr-ps, Zc3hc1, Copg2, ENSMUSG00000085321, Luc7l2, Parp12, 4930599N23Rik, Adck2, ENSMUSG00000102622, Gm49885, ENSMUSG00000084422, Gm44284, ENSMUSG00000094557, Zfp786, Zfp783, Aoc1l3,
Tra2a, Mir148a, Tax1bp1, Gm43966, Jazf1, Creb5, Prr15, Plekha8, Ggct, ENSMUSG00000106152, Pde1c, Vmn1r4, Ppm1k, Herc6, Vopp1, Tigd2, Mad2l1, A430010J10Rik, Igkv12-46, Eif2ak3, Chmp3, ENSMUSG00000107406, Polr1a, Ptcd3, St3gal5,
Tgoln1, Gm44437, ENSMUSG00000109556, Pcgf1, Tex261, Zfp638, Alms1, ENSMUSG00000101655, Nfu1, Gkn3, Gp9, Cnbp, ENSMUSG00000107798, Rab7, ENSMUSG00000107432, Zxdc, Fbln2, ENSMUSG00000097693, 1810044D09Rik, Tmem43, Chchd4, ENSMUSG00000108574, Nr2c2, ENSMUSG00000097462, Gm33201,
Rybp, Pdzrn3, Gm9871, ENSMUSG00000098674, Edem1, ENSMUSG00000100219, Lmcd1, Brpf1, Gm43935, Gm43928, Sec13, Plxnd1, Marchf8, Gm44957, Rassf4, Cacna1c, Kdm5a, Il17ra, Pex26, Tuba8, Gm43945, A2m, Clstn3, Cdca3, Usp5,
Ptms, Mlf2, Fkbp4, Gm10069, ENSMUSG00000107800, Clec2d, ENSMUSG00000098268, Gm47861, Gm17088, Lrp6, ENSMUSG00000108196, Gprc5a, Hebp1, H4c16, Gm43969, 5330439B14Rik, C2cd5, Sox5os3, Fgfr1op2, Ints13, Gm22578, Gm15929, Rps9, Eps8l1, Gm24537,
Kmt5c, Rpl28, Fiz1, Zfp580, Rasl2-9, Zfp954, Zfp418, Zfp606, Zfp128, Rnf225, Lig1, Zswim9, ENSMUSG00000082586, Gm17981, ENSMUSG00000108374, Foxa3, Sympk, Fbxo46, Relb, Bcl3, Zfp109, Irgq, Gm53033, Rps19, Bckdha,
Exosc5, Cyp2b10, Cyp2a4, Gm42375, Ttc9b, Zfp60, Psmc4, Gm44744, Dyrk1b, Actn4, Spint2, Zfp74, ENSMUSG00000063623, Alkbh6, Arhgap33os, Kmt2b, Mir3569, Rbm42, Gm44662, Pdcd2l, Zfp507, E130304I02Rik, Zfp939, ENSMUSG00000046372, Zfp619,
Gm33989, Cldnd2, Zfp175, Gm7238, Pnkp, Ap2a1, Gm15545, Tead2, Rpl14-ps1, Gys1, Ruvbl2, Fut2, Sphk2, Rpl18, Spaca4, ENSMUSG00000087298, Ldha, Slc6a5, Tubgcp5, Cyfip1, Nipa2, ENSMUSG00000087178, Herc2, Gm34121, Trpm1,
Fan1, Tars3, Gm44668, Gm44808, Chd2, Akap13, Aen, ENSMUSG00000108460, Ticrr, Pex11a, Wdr93, Ap3s2, ENSMUSG00000097699, Gm44951, Idh2, Fes, Crtc3, Sec11a, 3110040N11Rik, Gm45845, Gm45016, Mex3b, Gm16638, Gm44993, Rab38,
AI314278, Gm44861, Tmem126b, ENSMUSG00000065875, Gm15413, Gm23479, Uvrag, Gm45185, ENSMUSG00000099137, Ucp2, Atg16l2, ENSMUSG00000110195, ENSMUSG00000073985, Gm45319, Gm45313, Trim68, Gm45527, Trim12c, ENSMUSG00000082154, Apbb1, Tmem9b, 4930431P19Rik, Rnf141, Parva, Rassf10,
Gm5599, Insc, ENSMUSG00000108650, Pik3c2a, ENSMUSG00000108461, Syt17, Gm45792, Xpo6, Cln3, Sgf29, 2510046G10Rik, Tbx6, Zfp771, Itgal, Zfp688, Rnf40, Cfap119, Zfp668, Fus, Cox6a2, Btbd16, ENSMUSG00000050189, Dmbt1, Acadsb, Bub3,
Zranb1, ENSMUSG00000110026, Fank1, Gm45613, Lrrc27, Stk32c, Gm45328, Gm16201, Paox, Sirt3, Psmd13, Sigirr, Hras, Lrrc56, Mir210, Rplp2, Cd151, Tspan4, Igf2, Osbpl5, Ccnd1, Tpcn2, Trappc5, Gm45231, Slc10a2,
Gm44714, Spaca7, ENSMUSG00000097421, Tubgcp3, 4931415C17Rik, Gm15348, Tdrp, Mcph1, Gm16725, 6820431F20Rik, Ckap2, Smim19, Slc20a2, Gpat4, ENSMUSG00000103925, Gins4, Adam9, Tm2d2, Fgfr1, Letm2, ENSMUSG00000043794, Lsm1, Bag4, 1700047A11Rik, Rab11fip1,
Rnf122, Mak16, Pofut3, Wrn, Purg, Gtf2e2, ENSMUSG00000049476, Dusp4, Eri1, AI429214, ENSMUSG00000110236, Vps37a, Cnot7, B430010I23Rik, Fgl1, ENSMUSG00000085445, Sorbs2, Slc25a4, Gm45255, 4930518J21Rik, Zfp781a, Gm10033, Yjefn3, Ndufa13, Armc6,
Sugp2, Cope, Ddx49, Klhl26, Kxd1, ENSMUSG00000080058, Iqcn, Kcnn1, Babam1, Ushbp1, Gtpbp3, Fam32a, ENSMUSG00000083922, Isx, Tom1, Gm45822, Arhgap10, ENSMUSG00000097882, Prmt9, Tmem184c, Slc10a7, Rbmxl1, Mmaa, Anapc10, Abce1,
Gm9725, Adgre5, Adgrl1, Samd1, Mir1199, Il27ra, Prdx2, Rnaseh2a, Thsd8, Junb, Get3, Gm45425, Csnk2a2, Got2, Ca7, Gm45782, Gm45724, Tppp3, Gm5914, Tsnaxip1, Ranbp10, Nfatc3, Utp4, Chtf8, Derpc,
Cog8, Nip7, Terf2, Mir7075, ENSMUSG00000110613, Gm45795, Ddx19a, Pdpr, ENSMUSG00000084808, Fa2h, Cdyl2, Cmc2, Cenpn, ENSMUSG00000092818, ENSMUSG00000110494, Taf1c, Gse1, Mir7687, Fbxo31, Gm27030, Trappc2l, Galns, Sult5a1, ENSMUSG00000097637, Fanca,
Spire2, Tcf25, Acta1, Fsaf1, Gnpat, Map10, Rbm34, Gm10715, ENSMUSG00000082564, Vstm5, ENSMUSG00000111508, Smco4, Chordc1, Gm50491, Pde4a, ENSMUSG00000097439, Qtrt1, Gm16853, Tmed1, Spc24, Dock6, Rgl3, Gm48478, Zfp599, Gm39307,
Anln, Adamts15, St14, Aplp2, Nfrkb, Tmem45b, Rpusd4, Sir2l1, Tmem218, Slc37a2, Gm48081, ENSMUSG00000097205, Oaf, A030010E16Rik, Gm47255, ENSMUSG00000110972, Vps11, Gm47204, Ift46, ENSMUSG00000111082, Sik3, Bud13, Gm5617, Rbm7, Ttc12,
Alg9, 2010007H06Rik, Pou2af3, Acat1, Slc35f2, Dmxl2, Tmem266, Gm29322, Gm37842, Snupn, Ppcdc, Cox5a, Mpi, Cyp1a2, Gm47271, Neo1, Arih1, Parp6, Dis3l, Ubap1l, Oaz2, Aph1b, Mir190a, ENSMUSG00000111621, Anxa2,
Gtf2a2, Myo1e, Gm32511, Gm19353, Tex9, Gm44503, Dnaaf4, Onecut1, Gnb5, Tmod3, Gm47829, Gm3126, Slc17a5, Col12a1, Cyb5r4, Syncrip, 9430037G07Rik, Adamts7, Pcolce2, Gm16127, ENSMUSG00000102097, Zbtb38, ENSMUSG00000085541, Clstn2, Dbr1,
Gm37962, Bfsp2, Nphp3, Gm33054, Rbm15b, Mon1a, Uba7, Mir7088, Gm37678, Impdh2, Gm7628, Scap, Ccdc12, Ccrl2, Gm43236, Pdcd6ip, Ubp1, Cmtm7, Cmtm8, Gpd1l, Acaa1b, Myd88, Acvr2b, Ano10, Slc6a20b,
Gm2774, Prickle3, Gm14703, Slc35a2, Suv39h1, Gm6787, Mid1ip1, Usp9x, Ddx3x, Rgn, C1galt1c1, ENSMUSG00000080896, Xiap, Mospd1, 4933416I08Rik, Cd40lg, Mtmr1, Hmgb3, Dusp9, Idh3g, Ssr4, Dxz4, Gm6964, Pola1, Spin4,
Arhgef9, Ophn1, P2ry4, Zmym3, ENSMUSG00000082729, Slc16a2, Abcb7, Uprt, Armcx6, Mir6383, Tceal5, 4930513O06Rik, Nup62cl, Vcf2, Iqsec2, Kdm5c, Kantr, Gm15157, Ctps2, S100g, Pir, Gm15261, Hccs, Gm15246, Mid1,
G530011O06Rik, Mrpl15, Rgs20, Rb1cc1, ENSMUSG00000090031, Adhfe1, Gm7094, ENSMUSG00000099343, B3gat2, Gm26607, Spata31e2, Phf3, Khdrbs2, Gm37591, Prim2, 1700001G17Rik, Lman2l, Cnnm3, Gm37506, ENSMUSG00000103159, Unc50, Coa5, Tbc1d8, Gm23722, Creg2,
ENSMUSG00000097083, 1700066B17Rik, ENSMUSG00000101299, ENSMUSG00000041878, Tgfbrap1, AI597479, Bivm, Gm18303, Slc39a10, Cavin2, Gm37535, Stat4, Stat1, Gls, Inpp1, Ccdc150, Gtf3c3, Sf3b1, Mob4, ENSMUSG00000097649, Plcl1, ENSMUSG00000087022, Kctd18, Orc2, Gm15834,
Gm20257, Sumo1, Nop58, Wdr12, Abi2, Raph1, Pard3b, Mettl21a, Gm28982, Gm24788, D630023F18Rik, Unc80, ENSMUSG00000094655, Smarcal1, Gm29358, Gm37733, Zfp142, Bcs1l, Rnf25, Stk36, Prkag3, Mir375, Tuba4a, Acsl3, Utp14b,
Mrpl44, Irs1, Mff, ENSMUSG00000097564, Slc19a3, Pid1, Itm2c, Psmd1, B3gnt7, Gm28626, Nucleolin, ENSMUSG00000073627, Ptma, Gm29097, Efhd1, Efhd1os, Kcnj13, Gm19582, ENSMUSG00000095942, Gm15373, Gm15376, Gm20528, Sh3bp4, Ift54, Cops9,
Capn10, Gm28086, Crocc2, Mterf4, Gm28535, Dtymk, Fam174a, Rnf152, Tnfrsf11a, Rnu4atac, ENSMUSG00000107722, Mir6346, Gm29454, ENSMUSG00000101600, Tmem163, Ccnt2, 2900009J06Rik, Cxcr4, Cd55, ENSMUSG00000085526, Gm37109, Gm29427, ENSMUSG00000086706, Pigr, Gm37084,
Rab7b, Slc41a1, Nucks1, Gm38067, Lemd1, Pik3c2b, Prelp, Adora1, Cyb5r1, Gpr37l1, Ipo9, Nav1, Lad1, Igfn1, Gm26781, ENSMUSG00000104366, ENSMUSG00000104360, ENSMUSG00000103953, Gm4258, ENSMUSG00000085361, Zbtb41, Gm26048, Rgs2, Pla2g4a, Hmcn1,
Gm37671, Ivns1abp, ENSMUSG00000100954, ENSMUSG00000103238, Niban1, Colgalt2, C230024C17Rik, Gm28512, Stx6, BC034090, Acbd6, Qsox1, ENSMUSG00000049881, Rasal2, Cryzl2, Gm37731, Mrps14, Gm37873, Zbtb37, Gas5, Gm26224, 2810442N19Rik, Fmo2, Dcaf6, Gm16565,
Uck2, ENSMUSG00000102909, Tmco1, Lmx1a, Fcgr4, Mpz, Sdhc, Tomm40l, Ndufs2, B4galt3, Usp21, Ncstn, Copa, Cfap45, ENSMUSG00000088813, Opn3, Gm37668, ENSMUSG00000101746, Drc8, Smyd3, Cdc42bpa, Gm37033, Gm38293, Tmem63a, ENSMUSG00000081214,
ENSMUSG00000102234, ENSMUSG00000077571, Mir664, Gm34882, Iars2, Gm37785, Rrp15, ENSMUSG00000097784, Spata17, Gm55759, Tatdn3, Nsl1, Gm10516, Gm37055, Gm15867, Irf6, G0s2, Lamb3, Plxna2, Cd46, Cr1l, Mthfd1l, Ccdc170, Esr1, B430219N15Rik,
Ppil4, Tab2, Gm48728, Gm48749, Gm48748, Stxbp5, Adgb, Fbxo30, ENSMUSG00000097007, Gm24343, Gm48844, ENSMUSG00000019865, Vta1, Gm20655, Heca, Arfgef3, Gm32926, Rpl32l, Mtfr2, Myb, Gm48386, Raet1e, Taar1, Akap7, ENSMUSG00000112808,
Trmt11, Hddc2, Zup1, Nt5dc1, Frk, Tube1, Fam229b, Ccn6, ENSMUSG00000111055, Rev3l, Traf3ip2os1, Slc60a2b, ENSMUSG00000097890, Slc60a2c, Slc16a10, Gtf3c6, Gm8948, Ddo, Mical1, Cd164, Sesn1, Armc2, 1700016J18Rik, ENSMUSG00000087891, Sec63,
ENSMUSG00000111368, Mir1929, Gm35028, Gm47388, Gm47389, ENSMUSG00000098409, Cep85l, Gm47641, Gm47738, Man1a, Gm16998, Tbc1d32, Gja1, Duxf2, Ranbp2, Pcbd1, Adamts14, Prf1, ENSMUSG00000112710, Macroh2a2, Ddx21, Gm47257, Ccar1, Gm16143, Reep3,
Gm26359, Rhobtb1, Ccdc6, Gm15647, 1700113B09Rik, C730027H18Rik, Cisd1, Bcr, Snrpd3, Lrrc75b, Ggt1, ENSMUSG00000112789, Vpreb3, S100b, Dip2a, Lss, Col18a1, Pofut2, Gm10941, Slx9, Lrrc3, Pwp2, Gm47992, Bsg, Gm25794,
Rnf126, Kiss1r, R3hdm4, ENSMUSG00000095615, Csnk1g2, Sf3a2, Plekhj1, Oaz1, Sppl2b, Lsm7, ENSMUSG00000083808, Map2k2, ENSMUSG00000053603, ENSMUSG00000085779, Matk, Mrpl54, Pip5k1c, ENSMUSG00000090230, Fzr1, Mir1191b, Nfyb, Gm38560, Aldh1l2, Mterf2, Cry1,
Abtb3, Timp3, Gm19989, Gm16271, 1700113H08Rik, Gm29807, Ikbip, Apaf1, Tmpo, ENSMUSG00000098526, ENSMUSG00000099307, Rmst, Mir1251, ENSMUSG00000111104, Gm48718, 2310039L15Rik, Ube2n, Gm33377, 4930556N09Rik, Gm18409, Gm23105, Bbs10, Kcnc2, Atxn7l3b, ENSMUSG00000097185,
Zfc3h1, Tspan8, Gm26495, D630029K05Rik, Cpm, Mdm2, Msrb3, ENSMUSG00000086522, Wif1, Tbc1d30, Gm48435, ENSMUSG00000112539, Gm35696, Tbk1, Avpr1a, Mon2, Gm47837, Lrig3, Atp23, Ctdsp2, Avil, Dtx3, F420014N23Rik, Gm23819, Nxph4,
Rdh19, ENSMUSG00000112446, Ptges3, ENSMUSG00000093245, Mir677, Gm52965, Timeless, Stat2, Cnpy2, Ankrd52, ENSMUSG00000088393, Gm26347, Rpl41, Rps26, ENSMUSG00000087111, Pla2g3, Morc2a, Tug1, ENSMUSG00000088250, Slc35e4, Tcn2, Sec14l4, Tbc1d10a, Castor1, Gm11960,
Mrps24, Polm, Nudcd3, A730071L15Rik, Tmed4, Zmiz2, Ppia, Wap, Fignl1, Gm12001, Gm12030, Cep68, Vps54, Gm12052, Cct4, Usp34, Ahsa2, 1700030C12Rik, Gm47279, Ccdc88a, Rtn4, Eml6, Psme4, Fbxw11, Pank3,
Pwwp2a, Gm38087, Rack1, Gm25296, Trim41, Cdk2ap1rt, Gm12187, Or2o1, Btnl9, Or2y1g, Gfpt2, Mapk9, Tbc1d9b, Ltc4s, Zfp354c, Zfp454, ENSMUSG00000084744, Xtbd1, Cdkl3, 9530068E07Rik, Aff4, ENSMUSG00000049427, Irf1, ENSMUSG00000082503, ENSMUSG00000044751,
Sparc, Atox1, ENSMUSG00000081107, ENSMUSG00000089280, Gm12246, 1810065E05Rik, Or2w3b, H2bc27, Trim17, H2ac25, H2bc26, ENSMUSG00000106175, ENSMUSG00000072902, Iba57, Guk1, ENSMUSG00000093572, Flcn, ENSMUSG00000087249, Med9, Med9os, Mir6921, Flii, Natd1, Map2k3, Map2k3os,
ENSMUSG00000082032, Mapk7, B9d1, ENSMUSG00000060808, Slc5a10, ENSMUSG00000072847, Adora2b, Trim16, Cox10, ENSMUSG00000087497, Hs3st3a1, ENSMUSG00000086490, Map2k4, Dnah9, Gm12296, Myh4, ENSMUSG00000085348, Stx8, Cfap52, Mfsd6l, Rpl26, Slc25a35, Pfas, Ctc1, Per1,
9130213A22Rik, Eif4a1, Tnfsf13os, Gps2, Slc2a4, Dvl2, Bcl6b, Med11, Tm4sf5, Psmb6, Kif1c, C1qbp, Gm22297, Gm57849, ENSMUSG00000084599, Smtnl2, Ube2g1, Pafah1b1, Sgsm2, Mir22hg, Pitpna, Inpp5k, Myo1c, Rflnb, Gosr1,
ENSMUSG00000088913, Sez6, Flot2, Mir7653, Rpl23a, ENSMUSG00000065676, Sebox, Poldip2, Vma12, D11Bhm181e, Gm22947, ENSMUSG00000055072, Crlf3, Cdk5r1, Lig3, Gm11423, ENSMUSG00000064856, AA465934, Ap2b1, Dusp14, Acaca, Myo19, Pigw, Appbp2, Appbp2os,
Bcas3, Gm11478, Dhx40, Gdpd1, Gm11479, ENSMUSG00000082507, ENSMUSG00000095969, ENSMUSG00000098925, ENSMUSG00000105115, Mks1, Mir378b, Msi2, Coil, Gm11496, Dgke, Gm11494, Hlf, Kif2b, Nme1, Nme1-nme2, Abcc3, Mrpl27, Eme1, Dlx4, Dlx4os,
Phb1, Snf8, Ttll6, Hoxb4, Gm11594, Srcin1, Epop, Pip4k2b, Mir8102, Cwc25, Cacnb1, Gm11629, Csf3, Gm12359, Tns4, Smarce1, Gm14193, Hap1, Acly, Kat2a, Coa3, Cntd1, Psme3, Aarsd1, Brca1,
LOC666331, ENSMUSG00000064702, Gm20659, Tmem101, Lsm12, Hrob, Ubtf, Fzd2, Ccdc43, Adam11, Eftud2, Dnaaf19, Kif18b, Gm22000, ENSMUSG00000099681, Strada, Tcam1, Polg2, Pitpnc1, Gm11716, Gm11714, Apoh, Gna13, ENSMUSG00000087259, Cog1,
Nherf1, Cdr2l, Kctd2, Grb2, Tmem94, Llgl2, Fbf1, Ubald2, Mxra7, Jmjd6, Mettl23, Syngr2, Gm20708, Tha1, Gm11747, Engase, Sgsh, Slc26a11, Endov, A930037H05Rik, Chmp6, Mir338, Mir3065, Cep131, Slc38a10,
Reno1, Ppp1r27, Arhgdia, ENSMUSG00000102881, Pycr1, Myadml2, Myadml2os, Fn3k, Qtgal, Rab10os, Pomc, Matn3, 1700022H16Rik, Ntsr2, Kcnf1, Pdia6, Nol10, ENSMUSG00000114024, Odc1, Gm22748, ENSMUSG00000069755, 3110053B16Rik, Asap2, Cpsf3, ENSMUSG00000062352,
Adam17, Gm49586, Ywhaq, Gm4419, ENSMUSG00000113587, Gm47705, Rnf144a, Mir6538, Gm47799, Eipr1, Sntg2, Gm48117, Gm6993, Slc26a4, Dus4l, Cog5, Gm18726, Arl4aos, Gm47375, Gm40418, Ap4s1, Arhgap5, ENSMUSG00000112437, Gm47488, Egln3,
Eapp, Cfl2, ENSMUSG00000113209, Mbip, Foxa1, Gemin2, Gm31447, Lrr1, Cdkl1, ENSMUSG00000020992, Atl1, Map4k5, Gm6316, Gm19221, Nin, 1700083H02Rik, Ppm1a, Mnat1, D830013O20Rik, Hif1a, Atp6v1d, Eif2s1, Plekhh1, Vti1b, ENSMUSG00000112545,
1700052I22Rik, Srsf5, Gm40474, Mideas, Zfp410, Gm47484, Rnf113a2, Lin52, Isca2, Npc2, D030025P21Rik, Ltbp2, Fcf1, Arel1, Dlst, Tgfb3, Gm48008, Ift43, Gpatch2l, Angel1, Irf2bpl, Gm8557, Snw1, Adck1, Gm5655,
5430427M07Rik, Gm18827, Spata7, 3300002A11Rik, Gm48296, Gm10432, Cpsf2, Ndufb1, Lgmn, Ifi27l2a, Serpina1e, Serpina5, Dicer1, Gskip, Vrk1, Gm17032, Hhipl1, Mir345, Wars1, Wdr25, Gm47980, Mir3071, Mir432, Mir136, ENSMUSG00000097451,
Mir485, Mir453, Mirg, Mir668, ENSMUSG00000113361, Wdr20, Tnfaip2, Gm15996, Zfyve21, Kif26a, Clba1, Mta1, Vipr2, Esyt2, Gm48079, Ucn3, Akr1c18, Akr1c13, Akr1c12, Gm48010, Akr1c20, Gm35413, ENSMUSG00000080562, Gm8784, Gm48871,
Gm48458, Nid1, Ggps1, Arid4b, Pou6f2, Elmo1, H2ac13, H3c10, ENSMUSG00000105014, H4c12, H2ac22, ENSMUSG00000106281, Gm11292, Zfp322a, H4c6, H3c3, H2bc3, H2ac5-ps, ENSMUSG00000106595, H3c2, H4c1, Trim38, ENSMUSG00000084788, Prl6a1, Agtr1a,
Irf4, A530084C06Rik, ENSMUSG00000098788, Serpinb6b, Serpinb9, Serpinb6d, 1110046J04Rik, Bphl, Tubb2a, Psmg4, ENSMUSG00000088573, Gm48629, Rpp40, Gm47732, Gm47061, Gm26877, Gm48571, Gm10790, ENSMUSG00000100071, Gm34084, ENSMUSG00000089211, Gmpr, Nup153, A330033J07Rik, Ptpdc1,
Spata31e1, ENSMUSG00000113888, Spin1, Nxnl2, S1pr3, Gm37872, ENSMUSG00000113399, Diras2, Thoc3, Arl10, Higd2a, Nop16, Lman2, Caml, Tifab, Fbxl21, Smim32, Hnrnpa0, Gkap1, Slc28a3, Ntrk2, ENSMUSG00000021557, ENSMUSG00000114452, Zfp808, Mir27b,
Mir3074-1, Mir24-1, Gm47390, Ercc6l2, Prxl2c, Cdk20, ENSMUSG00000113696, Gm5451, Vmn2r-ps109, Zfp712, ENSMUSG00000114516, Zfp458, Zfp459, ENSMUSG00000051805, Srd5a1, Nsun2, Ice1, Gm48000, Clptm1l, Nkd2, Exoc3, ENSMUSG00000112964, ENSMUSG00000081816, Rfesd, Polr3g
